Gene list: PMC3131688__F1
Species: Homo sapiens
Database: Harmonizome dataset PFOCR Pathway Figure Associations 2024
Description: Autophagy in immunity and inflammation (Pathway Figure Optical Character Recognition, )
Study: PMC3131688
Link: https://pfocr.wikipathways.org/figures/PMC3131688__F1.html
Set type: pathway
Association: protein-pathway associations extracted from figures in published literature
Measurement: association by literature curation

Genes (20):
- ATF1 (activating transcription factor 1)
- ATG16L1 (autophagy related 16 like 1)
- ATG3 (autophagy related 3)
- BCL2 (BCL2 apoptosis regulator)
- CD40 (CD40 molecule)
- CD46 (CD46 molecule)
- CLCF1 (cardiotrophin like cytokine factor 1)
- CXCL12 (C-X-C motif chemokine ligand 12)
- DAP (death associated protein)
- HMGB1 (high mobility group box 1)
- IL4 (interleukin 4)
- LIF (LIF interleukin 6 family cytokine)
- MTOR (mechanistic target of rapamycin kinase)
- MYD88 (MYD88 innate immune signal transduction adaptor)
- NBR1 (NBR1 autophagy cargo receptor)
- NOD1 (nucleotide binding oligomerization domain containing 1)
- NOD2 (nucleotide binding oligomerization domain containing 2)
- PAM (peptidylglycine alpha-amidating monooxygenase)
- STAT3 (signal transducer and activator of transcription 3)
- VMP1 (vacuole membrane protein 1)
